# Giant Cell Epulis

Organism: Homo sapiens
Source: DisGeNET, all sources
Class: Disease or Syndrome

Score below 0.1, mostly text-mined (6):
CA2, CD68, CTSK, KRAS, PCNA, SPP1

UMLS: C0014647
